# INSM2 (INSM transcriptional repressor 2)

Organism: Homo sapiens
Source: ChEA3 tissue library, breast
Content: genes co-expressed with the factor in samples of this tissue

Co-expressed genes (300):
AL590763.5, RP11-349G13.2, ZCCHC12, RP13-228J13.10, IL6RP1, PRAMEF29P, BX682235.1, XXYAC-YR12DB5.1, RP11-46I8.1, LELP1, HTR3D, AC005008.3, MUPP, COL11A2P1, CTC-412M14.6, CTD-2017D15.1, HMGN2P19, RP11-451O18.1, RP11-671E7.1, RP11-8L8.1, OR5G1P, RNPS1P1, OR9G3P, ADGRF5P2, PAXBP1P1,
SEC14L2, MED15P3, PRPF19P1, PRADC1P1, ALOX12P1, SERPINA7P1, TAAR4P, RP11-972P1.8, OSTCP2, IGLC4, TREML5P, NXF5, FRMD8P1, RP11-555H23.1, WHRN, BCRP9, IGHV1OR21-1, RP11-561B11.1, RP11-379P1.4, BFSP2, TULP3P1, RP11-101B14.1, ZNF335, CTD-2564P9.3, RP11-221H10.2,
MTCO3P46, RP11-641A6.5, NDUFB4P4, IGLV3-31, RP1-229K20.8, CXCR3, DUTP4, RP11-406A20.5, TRBV2, ATP5PDP4, KB-288A10.19, POLR2KP2, RP11-109E12.4, MTAPP1, MTND4LP21, IFNA13, OR5M1, RP11-727F15.14, LRWD1, TNPO1P1, KRTAP4-7, WNT10A, IQCF6, RPS26P21, GPR33,
DDTP1, NEUROD6, OR4S1, RP1-229K20.9, RP11-134K13.2, FNBP1P1, CIAO2AP1, RP11-330M2.3, CYCSP32, AC073464.6, RNF113A, METTL17, ZNF749, KRT18P13, TMEM81, GRXCR1, BPY2, BPY2B, BPY2C, RP11-382N13.6, LENEP, TRAV8-6, AC244489.1, CBY2, RPL12P44,
ABRA, CFL1P6, USP17L1, FAM186A, OR7E149P, ZNF416, PDSS1P2, ARB2BP, NPIPA8, KCTD5, KCTD2, NOX3, RP11-456A14.1, SUMO2P7, NSFL1C, BACH2, MTND5P41, RPEP3, RP11-748H22.2, ATP6V1F, RP11-627D16.2, CYTH2, RP11-420K14.3, RPS20P22, ST13P18,
GZMOP, ZNF971P, TRBV3-1, SNX11, CHRNB3, RTP5, OR2I1, UCMA, REEP1, GAPDHP41, RP11-23F23.3, CLDN18, IFITM4P, RP1-305G21.1, GHRL, PRAMEF9, SUGP1, AKR1B1P1, DUXAP11, RP11-373E16.1, RP13-685P2.8, PPY2P, THEMIS3P, KIF21B, CST12P,
OR51A10P, AC006538.4, ZNF92P1Y, AC108039.3, RBBP8P1, HORMAD2, STAT5B, MUC22, EEF1A1P19, PCDHB19P, PIWIL2, RP11-338C15.2, INPP5K, TNRC18P3, UBE2L4, IFNL1, WFIKKN1, NOP56P1, ASF1B, RP11-393N4.2, SELPLG, RP11-19G24.2, PPIAP33, BOD1P1, CNIH3,
RP11-113D19.9, FAM209B, LAIR2, THUMPD3P1, RPL23AP60, TRIM53CP, ZNF418, OR12D2, CCDC17, RGPD4, ZSCAN26, WASF4P, RP11-68D16.2, AC087499.5, KDM4D, RP11-599B13.6, C7orf33, RPL5P32, RP11-12J10.3, ZNF561, BABAM1, ZNF141, OR5G4P, RPL14P1, AC112198.1,
CYP4F32P, CYTH1, PPP4R1L, HOXD1, USP38, RPL15P21, RP11-325E5.4, SPRYD7, C4orf50, TOR1B, SNX19P3, BNIP3P34, RP11-339A11.3, CLDN15, REXO1L6P, TSHR, WNK3, PRAMEF13, PSMC3IP, RP11-16E23.4, RNF34, REXO1L8P, CPNE4, TOP3A, AC134915.1,
CXCR6, RP11-420K14.2, RP11-297L17.6, SEC31B, RP1-47A17.1, OR52L2P, RNPS1, EIF2B2, GET1P1, MYG1, USP32P3, RPL7P60, RP11-195C7.2, FRAT1, ZBTB49, ARX, ODF2, SNRPEP3, PASD1, RBM17P2, C14orf119, RPL12P13, DBH, RP11-228O6.2, RP5-1193P9.4,
WIPI2, DCAF12L1, AP002381.2, PKMP1, ZNF831, ICAM1, SUMO1P2, VN1R2, OR5G5P, RHBDD2, VCX2, DRC10, USP29, RP3-354N19.1, RP11-32A1.2, TRBV20-1, IL9R, RELB, PEX12, E2F1, RPL13P2, MICB, FNBP1, NXF1, ASZ1,
FAM209A, CLEC18B, VCX, FOXRED1, RP11-434D12.1, KRTAP5-5, KRTAP5-6, SRPRA, VCX3A, AC009517.2, ANP32AP1, JAML, OPCML, ZSWIM3, COQ10A, RP11-344L21.1, PRKCH, NFS1, RP11-15E1.4, CCER2, RP11-436H11.1, ZKSCAN8P2, ADA, RAD51L3-RFFL, SPATA12
